GO term: tRNA wobble cytosine modification
Species: Rattus norvegicus
Database: Gene Ontology annotations
Description: The process in which a cytosine at position 34 of a tRNA is post-transcriptionally modified. The wobble nucleoside of the tRNA sequence  (position 34) corresponds to the first position of the anticodon.
Identifier: GO:0002101
Parent terms: is a tRNA wobble base modification
Child terms with annotated genes: tRNA wobble base cytosine methylation (2)
Aspect: biological process
Evidence codes: IBA biological aspect of ancestor; IEA electronic annotation; ISO sequence orthology

Genes annotated directly (2):
- Alkbh1 (alkB homolog 1, histone H2A dioxygenase): involved in, IEA; ISO
- Nat10 (N-acetyltransferase 10): involved in, IBA

Further genes annotated to more specific terms (2):
Nsun2, Nsun3
